microRNA set: heart valve morphogenesis (GO:0003179)
Species: Mus musculus
Database: miEAA, GO Annotations indirect mature

microRNAs (41):
- mmu-miR-1192
- mmu-miR-124-3p
- mmu-miR-124-5p
- mmu-miR-130b-3p
- mmu-miR-141-3p
- mmu-miR-145a-5p
- mmu-miR-15a-5p
- mmu-miR-181a-5p
- mmu-miR-181b-5p
- mmu-miR-181c-5p
- mmu-miR-181d-5p
- mmu-miR-188-5p
- mmu-miR-199a-5p
- mmu-miR-200a-3p
- mmu-miR-202-3p
- mmu-miR-202-5p
- mmu-miR-2136
- mmu-miR-23a-3p
- mmu-miR-23b-3p
- mmu-miR-29b-2-5p
- mmu-miR-31-5p
- mmu-miR-329-3p
- mmu-miR-335-3p
- mmu-miR-343
- mmu-miR-3473c
- mmu-miR-362-3p
- mmu-miR-370-3p
- mmu-miR-377-3p
- mmu-miR-466d-5p
- mmu-miR-466f-3p
- mmu-miR-466i-3p
- mmu-miR-466i-5p
- mmu-miR-466k
- mmu-miR-466l-5p
- mmu-miR-467f
- mmu-miR-495-3p
- mmu-miR-666-3p
- mmu-miR-669f-3p
- mmu-miR-712-5p
- mmu-miR-9-5p
- mmu-miR-99b-5p
